Activating leukocyte immunoglobulin like receptors (LILRA)
Homo sapiens, HGNC gene groups

Activating LILRs (LILRAs) have short cytoplasmic domains lacking signaling motifs but transmit activating signals by linking to immunoreceptor tyrosine-based activation motifs of the FcR gamma-chain.

Identifier: HGNC group 1181
Parent terms: subgroup of Leukocyte immunoglobulin like receptors (LILR)

Members (6):
- LILRA1 (leukocyte immunoglobulin like receptor A1)
- LILRA2 (leukocyte immunoglobulin like receptor A2)
- LILRA3 (leukocyte immunoglobulin like receptor A3)
- LILRA4 (leukocyte immunoglobulin like receptor A4)
- LILRA5 (leukocyte immunoglobulin like receptor A5)
- LILRA6 (leukocyte immunoglobulin like receptor A6)
